# ZNF182 (zinc finger protein 182)

Organism: Homo sapiens
Source: ChEA3 tissue library, all tissues
Content: genes co-expressed with the factor in samples of this tissue

Co-expressed genes (300):
RP11-241F15.3, RP11-1084J3.3, MKRN2OS, HNRNPA3P7, RPL21P32, HMGCLL1, RP11-142L4.2, AC011295.1, OR8B5P, MOB1B, TRIM59, ZNF662, CTA-714B7.4, C5orf67, MTMR7, KRABD5, AC008834.2, FAM110B, RP11-332L8.1, CRLF3, MTCO1P1, RP11-635N19.2, RPL36AP55, RP11-403I13.10, ZFP37,
NAA20, TPM3P6, RP11-192M23.1, RPS26P13, SLC38A4, ZNF34, MLH1, LPGAT1, ALG1L12P, NOP56P3, FTH1P1, GNPDA1, IPMK, CHCHD2P6, SNRPEP3, CNOT6, TPT1P10, RAB22A, PEBP1P3, ZPLD1, ZKSCAN8P1, GUSBP3, RP1-303A1.1, NEK3, IGLC6,
KIAA0319, FAM90A17, FBXO30, HAUS6P2, IGHVII-23-1, RP1-140J1.4, HIPK4, ZNF510, INSIG2, BTF3P11, RAB11FIP2, PRUNE1P1, RPL23AP58, SPRYD7, DELE1, RP11-598D12.4, NAT8, BCLAF1P2, AC005795.1, ETFDH, AIPL1, TMA16P1, ANKRD13C-DT, RBBP5, ARSG,
BBOF1, STK4, SEL1L, TMA16P2, TPD52, AQR, JAZF1, ZNF524, SMCR8, DCPS, PCYOX1L, SAP18P2, CD200R1, GON7, RIN2, EIF2D, RP11-757G14.3, CSGALNACT1, DPY19L2, FGF14, VPS13A, RP11-175B9.2, SPOCK3, CH17-39B16.2, RPLP0P7,
RIPPLY2, RP11-399N22.3, PITPNM3, RRAGD, TEKT4P2, RP11-175P13.3, CNKSR2, MTND2P5, C1QTNF9, RP11-626I20.1, TSSK4, RP11-587D21.1, BNIP3P16, BMS1P16, C3orf49, XRCC6P5, ALDH1A1, DEPP1, NKAPD1, CALHM1, CD200R1L, KRCC1, RIF1, RP11-156G14.6, ARF4P1,
FAM90A25P, RP11-281J9.1, MEIOB, SLC35F3, NOAZFP, FCRL4, AKTIP, AC005229.7, GPS2, HNRNPA1P47, RPS23P9, DENND1B, TSPAN31, INO80D, DDHD2, RPL15P21, MAPK10, RP11-23J18.1, UFM1, OSTF1, UQCC1, CTAGE11P, RP11-480I12.2, UXT, SEC11B,
RCOR3, VMA21, RNASE10, INTS4P2, AC006483.5, UBE2Q2P16, TXNL1, DNAJC8, NEUROD1, RPS2P52, FGF12, AC006116.27, ZNF165, LCA5, RPL31P35, KRT17P1, C2CD4B, SUSD4, PTPN4, DUSP11, ZSCAN31, RP11-613E4.5, MITD1, OTOGL, NOP56P1,
PGGT1B, ZNG1B, AGA, ZNF417, WARS2, EGFEM1P, RP11-950K24.2, PRMT8, RP11-599J14.2, TPMTP1, GNB3, SACK1F, NPR2, SLC16A12, ATP6AP2, NDE1, CCDC186, ADH5P2, RIPOR2, EIF2B1, AC007238.1, FAM86B2, EIF2B4, PLPPR5, KBTBD2,
RP3-486D24.1, ALG1L9P, ZNF418, RP11-345J4.6, TSTD3P, SEPTIN12, TNFRSF13C, RP11-618P13.1, S1PR4, KLHL12, POLR2D, ACAD8, DRG2, ZBED8L, UBBP3, NTN5, TWF1, RP11-330L19.1, LY9, RAB4B-EGLN2, R3HDM2, XRRA1, CPNE8, RP11-478C6.2, NBR1,
CH17-39B16.1, RP11-277B15.1, AC104057.1, OR9Q1, AMER3, RP11-493G17.4, BBS2, MCEE, RPL7AP3, CTC-398G3.1, RP11-294C11.2, NSD3, SGPL1, SIDT1, CHAMP1, RPL19P20, MIP, RP11-195C7.2, JAML, SACM1L, PUS3, DCP2, POU6F2, FAM241B, KBTBD8,
KIAA0040, R3HCC1L, SMU1, RP11-144C15.2, RPL35AP31, GCG, ZBTB11, PLCE1, AC009120.8, ANKEF1, SYNRG, AC004953.1, MKRN2, CD99L2, RGL4, CTD-2583A14.9, MRE11, CLRN1, ATP6V0E1, SEPTIN14P12, ZNF441, CCPG1, EEF1A1P30, KRT8P30, TUBB8P9,
CCDC63, TRAPPC13, RPL23AP47, TLK1, ANKS1A, MAB21L4, PTPRC, DOCK8, GVINP1, TOX, IGHV5-78, RP4-778K6.1, SOX6, FAM32A, C2orf15, SMIM35, KRTAP5-4, KSR2, NXT2, SPAG8, FTH1P5, HNRNPH1P1, RP11-563H6.1, CH507-9B2.1, ERGIC2
